# premature actin fusion focus assembly

Organism: Schizosaccharomyces pombe
Source: PomBase single-locus phenotype annotations

A cellular process phenotype in which actin fusion focus assembly begins earlier than normal. An actin fusion focus normally forms during mating at the site where the two cells will fuse.

Genes whose perturbation gives this phenotype (5):
- gap1 (GTPase-activating protein Gap1): gap1delta (deletion, microscopy) PMID:29453312
- ras1 (GTPase Ras1): ras1-val17 (amino_acid_mutation, Not assayed or wild type, microscopy) PMID:29453312
- tea1 (cell end marker Tea1): tea1delta (deletion, microscopy) PMID:11950884
- tea2 (kinesin family plus-end directed microtubule motor Tea2): tea2-1 (amino_acid_mutation, Not assayed or wild type, microscopy) PMID:11950884
- tip1 (CLIP170 family protein Tip1): tip1delta (deletion, microscopy) PMID:11950884

Identifier: FYPO:0006501
Synonyms: advanced actin fusion focus assembly; premature actin fusion focus formation
Parent terms: is a abnormal actin fusion focus assembly
